Organism: Danio rerio
Source: Alliance of Genome Resources disease annotations
Evidence codes: IEA electronic annotation

Associated genes (1):
- trmu (tRNA 5-methylaminomethyl-2-thiouridylate methyltransferase): implicated via orthology, IEA based on TRMU (Hsa)

Disease: transient infantile liver failure
A liver disease that is characterized by elevated liver enzymes, jaundice, vomiting, coagulopathy, and hyperbilirubinemia, and the presence of increased serum lactate and that has material basis in homozygous or compound heterozygous mutation in the TRMU gene, which is involved in mitochondrial protein translation, on chromosome 22q13.
Identifier: DOID:0080778
Synonyms: ACUTE INFANTILE LIVER FAILURE DUE TO SYNTHESIS DEFECT OF MTDNA-ENCODED PROTEINS; LFIT
Parent terms: is a autosomal recessive disease; is a Acute Liver Failure
